Gene list: PMC7934233-13059 2021 2293 MOESM8 ESM.xlsx-Fibroblast SIX5-TF SIX5
Species: Homo sapiens
Database: Enrichr library Rummagene transcription factors
Study: PMC7934233
Set type: gene sets mined from supplementary tables of open-access papers
Resource: https://rummagene.com/

Genes (18):
HOXA9, FOXO3, MAFB, SIX5, MEIS3, SP3, ARNT, IRF1, PBX3, TFAP2C, ZNF143, E2F4, ARID3A, HOXB5, TBP, MEIS3P2, MEIS3P1, RFX5
